Organism: Homo sapiens
Source: DGIdb

Targets (4):
- GRIN2A (glutamate ionotropic receptor NMDA type subunit 2A): blocker; GuideToPharmacology
- GRIN2C (glutamate ionotropic receptor NMDA type subunit 2C): blocker; GuideToPharmacology
- GRIN2B (glutamate ionotropic receptor NMDA type subunit 2B): blocker; GuideToPharmacology
- GRIN2D (glutamate ionotropic receptor NMDA type subunit 2D): blocker; GuideToPharmacology

Compound: N1-DANSYL-SPERMINE
